Organism: Homo sapiens
Source: ChEA3 tissue library, urinary
Content: genes co-expressed with the factor in samples of this tissue

Co-expressed genes (300):
GJD3, PWWP2B, RBBP8NL, EPN3, KRTAP21-4P, RAB11FIP4, HID1, H4C1, H3C8, CBLC, ANKRD65, CDC42BPG, ZBTB42, TMEM238, H2AC16, PLEKHG6, SOWAHB, CHEK2P2, H2BC14, H4C14, PLEKHH3, SRMS, EVPL, MYH14, BCAT2,
CACNA1I, CH507-254M2.6, H4C6, LSR, GUCY2D, CLUHP8, NR2F6, H3C7, SNCG, PPFIA3, PTPRU, DUX4L25, CENPB, SNX18P2, LMTK3, H4C16, RARG, DUX4L18, GRIN2D, H4C2, CTAG1B, H3C1, TTLL8, KLF18, SREBF1,
DUX4L17, POU3F1, FOXA1, PRICKLE3, H2AC21, H2BC3, H2BC9, IFNL4, NHSL3, PLA2G2F, SLC16A8, PHLPP1, CARD9, OVOL2, RP11-452D2.2, H2AJ, BICDL2, XKR6, AP5B1, H2BC26, SMARCD2, RP11-402P6.15, SLC1A6, RP11-1212A22.7, PRR20A,
PRR20B, PRR20D, PRR20E, THEM6, FXYD3, CTC-459F4.7, MARK2, RP11-358N4.3, RP11-589M2.1, GMIP, TH, FRAT1, SIRT7, NEFHP1, FGF3, UPK2, CCDC134, TFAP2C, TYSND1, SPINT1, ARHGAP27, CLDN23, MYCL, ORMDL3, H1-3,
PRR20C, TMEM278, FAM53B, ETV3, MMEL1, PPP1R37, SIGLEC27P, SNTG1, H4C8, FTLP13, RAPGEFL1, ZBTB7B, PHLDB3, ESRP2, CLUHP11, LRATD1, ANHX, SRCIN1, UNC93B1, DIPK2A, GABRA3, CTAG1A, HSD17B1, TJP3, KCNG1,
RP13-279N23.2, SLC22A23, RP11-250H24.2, DUX4L16, ACTL10, AGAP3, UPK3B, AP1B1, GCN1, CRYBG2, IFNL4P1, SACK1H, PNCK, RP11-632K20.6, ACE3P, PRSS22, FOXO6, EPHA1, ST6GALNAC2P1, CLIC3, HS3ST6, SLC7A15P, KRT19, ITPKC, TNK1,
RP11-262H14.5, FCRLB, DUX4L19, CASZ1, CDK13, MED15P7, KRTAP3-4P, SPINT2, KCNN4, TMPRSS13, CRHR2, RAI1, TMEM79, DUX4L34, VGLL1, RP11-12A20.6, TLNRD1, FASN, H3C3, ADCY9, GNAT1, H4C4, H4C11, TMC6, IGHVII-1-1,
ADCK2, HOXB13, TLE3, GOLGA6L16P, TMED3, KCNH4, IDH1, SLC6A11, ZNF354B, SLC38A9, RP11-402P6.9, H1-1, CH17-248H7.3, CTD-2557P19.4, IQSEC2, ARHGAP23P1, DUX4L4, TASP1, CT476828.20, RNF103-CHMP3, VILL, SRC, CT476828.21, CT476828.5, DUX4L9,
CTD-2522B17.8, KRTAP4-16, SMPD2, DUX4L26, TRPM4, H4C13, PKP3, TTC22, BRD1, SLC12A5, REXO1L6P, ARHGAP23, DGKQ, LYPD3, MAGEA9B, HPS6, SPTBN4, RP11-989E6.13, BPIFB3, RP1-85D24.1, ELF3, RP11-498M14.2, PADI6, TMEM184A, TINCR,
PTPN20, RP11-492C2.1, IER5, FRAT2, NECTIN1, B3GALT4, CAPS, INAVA, PTPN6, AC105342.1, FGD3, CYP4B1, EPPK1, PPP1R3D, TNNC1, PGAM1P13, PRSS41, CYB561, COX5BP8, SH3BP1, H2BC8, GIPC1, SSH3, ZNF385A, PLEKHM1,
TBX1, RP1-4G17.5, PCNX3, IRF5, TNRC18P2, H3C13, C1QL1P1, CSK, CYP2G2P, S100P, RGS9BP, RP11-374M1.10, PLEKHF1, NKX1-1, H3C15, H3C14, FSCN2, MZB1, SETD1B, CDR2L, DAGLA, SMIM22, HMGA1P5, GRK2, EVPLL,
ADAM2, MSX2, PLXNA1, VPS18, FOXQ1, LRRC1, ZBTB7C, C2CD4D, ERBB3, RP11-147B8.4, PIK3C2B, RAB15, CAPN1, MICALL1, MYO18A, MYT1, FOXJ1, TSPY10, RP11-216M21.1, ANKRD27, ARRDC1, TLX1, RP11-80H5.5, DQX1, ASCC2

Transcription factor: CEBPA (CCAAT enhancer binding protein alpha)
